# prostaglandin J receptor activity

Organism: Rattus norvegicus
Source: Gene Ontology annotations
Aspect: molecular function
Evidence codes: ISO sequence orthology

Combining with prostaglandin J (PGJ(2)), a metabolite of prostaglandin D (PGD(2)) to initiate a change in cell activity.

Genes annotated directly (3):
- Ptgdr (prostaglandin D2 receptor): enables, ISO
- Ptgdr2 (prostaglandin D2 receptor 2): enables, ISO
- Ptgdrl1 (prostaglandin D2 receptor-like 1): enables, ISO

Identifier: GO:0001785
Synonyms: PGJ(2) receptor activity
Parent terms: is a prostaglandin receptor activity
